Organism: Mus musculus
Source: Alliance of Genome Resources curated wild-type expression
Aspect: anatomical structure

Genes expressed here (2):
- Foxn1 (forkhead box N1): (TS27, RNA in situ) PMID:10559501
- Krt14 (keratin 14): (TS27, immunohistochemistry) PMID:21373883

Further genes annotated to more specific terms (1):
- Krt15 (keratin 15)

Structure: nail bed
Identifier: EMAPA:35581
Parent terms: part of nail
Child terms with annotated genes: proximal nail fold (2)
